Relations of Homo sapiens VIM in curated interaction databases, through Pathway Commons (part 2 of 2)

VIM interacts with NEB (IntAct/BioGRID) [PMID 30021884]; NEDD1 (BioGRID) [PMID 34079125]; NEDD9 (BioGRID) [PMID 30267961]; NEFL (BIND/IntAct/BioGRID/HPRD) [PMID 15383276, 27173435, 28514442, 31944090, 33961781, 34079125 and 1 more]; NEFM (IntAct/BioGRID) [PMID 27173435, 28514442, 32296183, 33961781, 34079125, 35271311]; NEIL3 (BioGRID) [PMID 35031058]; NEK2 (BioGRID) [PMID 29863498]; NEK4 (IntAct/BioGRID) [PMID 25798074]; NEK6 (IntAct) [PMID 27107012]; NELFCD (IntAct/BioGRID) [PMID 26496610]; NES (IntAct/BioGRID) [PMID 26496610, 28514442, 30021884, 33961781, 34079125, 35271311]; NFATC2 (IntAct/BioGRID/HPRD) [PMID 16169070]; NFKB1 (IntAct/BioGRID) [PMID 22536447, 25609649]; NFKBIA (BioGRID) [PMID 22536447]; NFKBID (IntAct/BioGRID) [PMID 32296183]; NGB (BioGRID) [PMID 31405213]; NHLRC2 (BioGRID) [PMID 31594818]; NIF3L1 (IntAct/BioGRID) [PMID 16189514]; NIPAL3 (IntAct/BioGRID) [PMID 30021884]; NLRP11 (IntAct/BioGRID) [PMID 30021884]; NLRP7 (BioGRID) [PMID 33838681]; NME2 (BioGRID/HPRD) [PMID 11082283]; NMRAL1 (BioGRID) [PMID 31796584]; NMT1 (IntAct/BioGRID) [PMID 26496610]; NOC4L (IntAct/BioGRID/HPRD) [PMID 16189514].
VIM interacts with NOD2 (IntAct/BioGRID) [PMID 21699783, 22684479, 27812135]; NPM1 (IntAct) [PMID 15047060]; NR1H2 (IntAct/BioGRID) [PMID 21900206]; NR2C2 (BioGRID) [PMID 30463901]; NR4A1 (BioGRID) [PMID 33087562]; NRF1 (BIND) [PMID 15525513]; NRSN1 (BioGRID) [PMID 33961781]; NSF (BioGRID) [PMID 34079125]; NTRK1 (BioGRID) [PMID 25921289]; NUDCD2 (BioGRID) [PMID 32665550]; NUDT21 (BioGRID) [PMID 22939629]; NUMB (BioGRID) [PMID 21122105]; NUP133 (IntAct/BioGRID) [PMID 26496610]; NUP85 (HPRD) [PMID 12706117]; NUPR1 (BioGRID) [PMID 32780723]; NXF1 (BioGRID) [PMID 34133714]; OCIAD1 (BioGRID) [PMID 32877691]; OCRL (IntAct/BioGRID) [PMID 25107275, 34079125]; OGT (BioGRID) [PMID 32994395]; OSBP2 (BioGRID/HPRD) [PMID 11802775]; OTUB2 (BioGRID) [PMID 30662561]; PA2G4 (BioGRID) [PMID 19037095]; PAK2 (HPRD) [PMID 11895474]; PAK4 (BioGRID) [PMID 34079125]; PAN2 (BioGRID) [PMID 23398456].
VIM interacts with PATL1 (BioGRID) [PMID 34079125]; PAWR (IntAct/DIP) [PMID 25218743]; PBK (BioGRID) [PMID 35831314]; PCDH7 (BioGRID) [PMID 36762613]; PDIA3 (BioGRID) [PMID 22939629]; PDLIM1 (IntAct/BioGRID/HPRD) [PMID 16189514]; PDLIM3 (BioGRID) [PMID 34079125]; PDLIM5 (BioGRID) [PMID 34079125]; PDLIM7 (BioGRID) [PMID 34079125]; PECAM1 (IntAct) [PMID 10801826]; PEX5L (IntAct/BioGRID) [PMID 30021884]; PGRMC2 (HPRD) [PMID 16189514]; PHB1 (IntAct) [PMID 15047060]; PHGDH (BioGRID) [PMID 36147463]; PIAS4 (BIND/IntAct/BioGRID/HPRD) [PMID 15383276]; PIK3C2A (BioGRID) [PMID 34079125]; PINK1 (BioGRID) [PMID 23885119, 31300519, 33961781]; PKD1 (HPRD) [PMID 11581269]; PKN1 (IntAct/BioGRID/HPRD) [PMID 9175763, 25416956]; PKP1 (IntAct/BioGRID/HPRD) [PMID 10852826]; PKP2 (IntAct/BioGRID) [PMID 10852826, 34133714]; PLA2G2A (BioGRID) [PMID 12829607]; PLA2G4A (BioGRID/HPRD) [PMID 10625659, 18840708]; PLEC (BioGRID/HPRD) [PMID 3027087, 11441066, 16944923, 34079125]; PLEKHA4 (BioGRID) [PMID 31091453].
VIM interacts with PLEKHA5 (BioGRID) [PMID 34079125]; PLEKHG1 (BioGRID) [PMID 34079125]; PLK1 (BioGRID) [PMID 16260496, 34079125]; PML (BioGRID) [PMID 34795231]; PNMA5 (IntAct/BioGRID) [PMID 25416956, 32814053]; POLR1C (BioGRID) [PMID 21988832]; PPFIBP2 (IntAct/BioGRID) [PMID 30021884]; PPHLN1 (BIND/IntAct/BioGRID) [PMID 15383276]; PPIA (BioGRID) [PMID 25678563]; PPL (IntAct/BioGRID/HPRD) [PMID 12244133, 12366696, 25416956]; PPM1B (IntAct/BioGRID) [PMID 27880917]; PPP1CC (BioGRID) [PMID 30344098]; PPP1R18 (IntAct/BioGRID) [PMID 32296183]; PPP2R2B (IntAct) [PMID 19156129]; PPP2R5A (BioGRID) [PMID 35831314]; PPP5C (BioGRID) [PMID 29141220]; PPT1 (BioGRID) [PMID 26217791]; PRC1 (BioGRID) [PMID 31586073]; PRKACA (HPRD) [PMID 2500966]; PRKDC (BioGRID) [PMID 35831314]; PRKN (BioGRID) [PMID 24244333, 32929329, 35256949, 35509820]; PRKX (BioGRID) [PMID 33961781]; PRMT1 (IntAct/BioGRID) [PMID 27173435, 34728620]; PRMT8 (IntAct/BioGRID) [PMID 26186194, 28514442, 33961781]; PRNP (IntAct/BioGRID) [PMID 29791485].
VIM interacts with PROCA1 (IntAct/BioGRID) [PMID 30021884]; PRPF6 (BioGRID) [PMID 34133714]; PRPF8 (BioGRID) [PMID 28515276]; PRPH (IntAct/BioGRID) [PMID 21900206, 32296183, 34079125]; PRUNE2 (IntAct) [PMID 32814053]; PSIP1 (IntAct/BioGRID) [PMID 26496610]; PSMA1 (IntAct/BioGRID/HPRD) [PMID 16189514, 35831314]; PSMA2 (BioGRID) [PMID 22939629]; PSMA3 (BioGRID) [PMID 30009671]; PSMA8 (BioGRID) [PMID 22939629]; PSMB2 (BioGRID) [PMID 22939629]; PSMB5 (BioGRID) [PMID 22939629]; PSMB7 (BioGRID) [PMID 35831314]; PSMC5 (BIND/BioGRID) [PMID 15604093]; PSMD1 (BioGRID) [PMID 35831314]; PSMD12 (BioGRID) [PMID 34079125]; PSMD14 (BioGRID) [PMID 30745168]; PSMD7 (BioGRID/HPRD) [PMID 15383276]; PSME1 (IntAct/BioGRID/HPRD) [PMID 16169070]; PTCH1 (BioGRID) [PMID 26885983]; PTGIS (IntAct/BioGRID) [PMID 30021884]; PTPN22 (IntAct/BioGRID) [PMID 30021884]; PTPRG (IntAct/BioGRID) [PMID 30021884]; PUF60 (IntAct/BioGRID/HPRD) [PMID 16169070]; PURA (BioGRID) [PMID 35831314].
VIM interacts with PXN (BIND) [PMID 15163412]; RAB11A (BioGRID) [PMID 35271311]; RAB8B (BioGRID/HPRD) [PMID 12639940]; RABAC1 (IntAct/BioGRID/HPRD) [PMID 16169070]; RACK1 (IntAct) [PMID 15047060]; RAD23A (IntAct/BioGRID) [PMID 16712842]; RAD23B (IntAct/BioGRID) [PMID 16712842]; RAD51 (IntAct/BioGRID/HPRD) [PMID 16169070]; RAF1 (BioGRID) [PMID 36244648]; RAN (IntAct) [PMID 15047060]; RASSF8 (BioGRID) [PMID 34079125]; RB1CC1 (BioGRID) [PMID 34226595]; RBCK1 (HPRD) [PMID 16189514]; RBL2 (BIND) [PMID 15525513]; RBM11 (IntAct) [PMID 35914814]; RBM22 (BioGRID) [PMID 34133714]; RBM39 (IntAct/BioGRID) [PMID 28302793, 30021884]; RBM48 (BIND/IntAct/BioGRID/HPRD) [PMID 15383276]; RBX1 (BioGRID) [PMID 30349055]; RC3H1 (BioGRID) [PMID 23663784, 26170170]; RC3H2 (BioGRID) [PMID 23663784]; RCC2 (BioGRID) [PMID 22939629]; RCHY1 (BioGRID) [PMID 34091597]; RECQL4 (BioGRID) [PMID 29229926]; RELA (IntAct) [PMID 14743216].
VIM interacts with RERE (IntAct) [PMID 16169070]; RESF1 (IntAct/BioGRID) [PMID 30021884]; RHBDD1 (BioGRID) [PMID 33961781]; RHOBTB1 (BioGRID) [PMID 31871319]; RIBC2 (IntAct/BioGRID/HPRD) [PMID 16189514]; RIF1 (IntAct) [PMID 16169070]; RIMS3 (IntAct) [PMID 32814053]; RIN3 (BioGRID) [PMID 32552912]; RIOX1 (IntAct/BioGRID) [PMID 26496610]; RIPK2 (IntAct/BioGRID) [PMID 14743216, 34079125]; RIPK3 (IntAct) [PMID 14743216]; RNF113A (BioGRID) [PMID 35819319]; RNF2 (BioGRID) [PMID 24457600]; RNF208 (BioGRID) [PMID 31862882]; RNF31 (BioGRID) [PMID 27545878]; RNF4 (BioGRID) [PMID 29180619, 32521226]; RNF43 (BioGRID) [PMID 34702444]; RNH1 (BioGRID) [PMID 35831314]; ROCK1 (HPRD) [PMID 9565595]; RPA1 (IntAct/BioGRID) [PMID 21988832]; RPAP2 (BioGRID) [PMID 34079125]; RPAP3 (BioGRID) [PMID 35831314]; RPL11 (IntAct) [PMID 15047060]; RPL12 (IntAct/BioGRID) [PMID 26496610]; RPL18 (IntAct) [PMID 15047060].
VIM interacts with RPL22 (IntAct) [PMID 15047060]; RPL29 (BioGRID) [PMID 35831314]; RPL7 (IntAct) [PMID 15047060]; RPL7A (IntAct) [PMID 15047060]; RPLP0 (IntAct) [PMID 15047060]; RPLP1 (IntAct) [PMID 15047060]; RPS10 (IntAct/BioGRID) [PMID 15047060, 35831314]; RPS12 (IntAct) [PMID 15047060]; RPS13 (IntAct) [PMID 15047060]; RPS18 (IntAct) [PMID 15047060]; RPS19 (IntAct) [PMID 15047060]; RPS24 (IntAct) [PMID 15047060]; RPS3A (IntAct) [PMID 15047060]; RPS4X (IntAct) [PMID 15047060]; RPS6 (IntAct/BioGRID) [PMID 30021884]; RPS7 (IntAct/BioGRID) [PMID 15047060, 26496610]; RPS8 (IntAct) [PMID 15047060]; RPS9 (IntAct) [PMID 15047060]; RPSA (IntAct) [PMID 15047060]; RPTOR (BioGRID) [PMID 25940091]; RRP9 (BioGRID) [PMID 22939629]; RSPRY1 (IntAct/BioGRID) [PMID 28514442, 33961781]; RTCB (BioGRID) [PMID 34079125]; RTN1 (BioGRID) [PMID 34079125]; RTN3 (BioGRID) [PMID 34079125].
VIM interacts with RUFY1 (BioGRID) [PMID 36282215]; RUNDC3A (IntAct/BioGRID) [PMID 30021884]; RUVBL2 (BIND) [PMID 15829968]; RYK (BioGRID) [PMID 21875946]; SACS (BioGRID) [PMID 34079125]; SAMHD1 (BioGRID) [PMID 31797533]; SARAF (BioGRID) [PMID 33961781]; SCARNA22 (BioGRID) [PMID 22751105]; SCNM1 (IntAct/BioGRID) [PMID 32296183]; SCRIB (BioGRID) [PMID 33961781]; SCYL2 (BioGRID) [PMID 34079125]; SEH1L (BioGRID) [PMID 35831314]; SENP3 (IntAct/BioGRID) [PMID 30021884]; SENP7 (IntAct/BioGRID) [PMID 30021884]; SEPTIN9 (BioGRID) [PMID 30975701]; SERBP1 (IntAct/BioGRID/HPRD) [PMID 16169070]; SERPINB13 (BIND) [PMID 15829968]; SERPINH1 (BioGRID) [PMID 22863883]; SETDB1 (BIND/IntAct/BioGRID/HPRD) [PMID 15383276]; SFN (IntAct/BioGRID) [PMID 36931259]; SFPQ (BioGRID) [PMID 22536447, 34133714]; SH3GL1 (IntAct/BioGRID) [PMID 21900206, 34079125]; SH3GL3 (BIND/IntAct/BioGRID/HPRD) [PMID 15383276]; SH3YL1 (IntAct/BioGRID/HPRD) [PMID 16169070]; SHANK3 (IntAct/BioGRID) [PMID 21653829].
VIM interacts with SIGMAR1 (HPRD) [PMID 7644499]; SIK1 (BioGRID) [PMID 33961781]; SINHCAF (BioGRID) [PMID 22865885]; SIPA1L2 (BioGRID) [PMID 34079125]; SIPA1L3 (BioGRID) [PMID 34079125]; SIRPA (BioGRID) [PMID 19299420]; SIRT6 (IntAct/BioGRID/HPRD) [PMID 16169070, 21900206]; SKIL (IntAct) [PMID 32814053]; SLAIN1 (BioGRID) [PMID 34079125]; SLAIN2 (BioGRID) [PMID 34079125]; SLC16A11 (IntAct) [PMID 28666119]; SLC25A6 (IntAct/BioGRID/HPRD) [PMID 16169070]; SLC27A6 (BioGRID/HPRD) [PMID 16169070]; SLFN11 (BioGRID) [PMID 33863777]; SMAD3 (HPRD) [PMID 15527767]; SMARCB1 (IntAct/BioGRID) [PMID 27229929, 32814053]; SMIM8 (BioGRID) [PMID 33961781]; SMURF1 (BioGRID) [PMID 23184937]; SNCA (IntAct/BioGRID) [PMID 16678164, 36634849]; SNW1 (IntAct/BioGRID) [PMID 20467437, 34133714]; SNX20 (IntAct) [PMID 32814053]; SNX4 (BioGRID) [PMID 34079125]; SORBS1 (BioGRID) [PMID 34079125]; SP1 (BioGRID) [PMID 22266860]; SPART (IntAct/BioGRID) [PMID 19765186].
VIM interacts with SPEF2 (IntAct/BioGRID) [PMID 30021884]; SPIN3 (IntAct/BioGRID) [PMID 30021884]; SPRTN (BioGRID) [PMID 23254330, 33567341]; SPSB1 (IntAct) [PMID 32814053]; SPSB2 (IntAct) [PMID 32814053]; SPTAN1 (BioGRID/HPRD) [PMID 11441066, 16944923]; SQSTM1 (IntAct/BioGRID) [PMID 20562859, 28968743]; SRRM2 (BioGRID) [PMID 16159877]; SRRT (IntAct/BioGRID) [PMID 16169070]; SSBP2 (BioGRID) [PMID 33961781]; SSRP1 (IntAct) [PMID 15047060]; SSUH2 (BioGRID) [PMID 33961781]; ST13 (BioGRID) [PMID 35831314]; STAU1 (BioGRID) [PMID 23125841]; STIP1 (BioGRID) [PMID 33239621]; STK19 (IntAct/BioGRID) [PMID 32296183]; STK31 (IntAct/BioGRID) [PMID 30021884]; STUB1 (BioGRID) [PMID 29511337]; STX1A (IntAct/BioGRID/HPRD) [PMID 16169070]; STYXL1 (IntAct/BioGRID) [PMID 27880917]; SUMO2 (IntAct/BioGRID/HPRD) [PMID 16169070, 21900206]; SUMO3 (IntAct/BioGRID/HPRD) [PMID 16169070]; SVIL (BioGRID) [PMID 12202484]; SYN1 (IntAct/BioGRID/HPRD) [PMID 16169070]; SYNC (IntAct/BioGRID) [PMID 26496610, 28514442, 32814053, 33961781, 35271311].
VIM interacts with SYNCRIP (IntAct) [PMID 32814053]; SYNGAP1 (IntAct/BioGRID) [PMID 30021884]; SYNJ1 (BioGRID) [PMID 34079125]; SYNJ2 (BioGRID) [PMID 34079125]; SYNM (BioGRID) [PMID 34079125]; SYVN1 (BioGRID) [PMID 32888949, 33530981]; TAB2 (IntAct/BioGRID) [PMID 21988832, 34079125]; TAF1 (BIND) [PMID 12808131, 15988478]; TAF6 (BioGRID) [PMID 35831314]; TCAP (IntAct) [PMID 32814053]; TCEA2 (IntAct/BioGRID) [PMID 32296183]; TCF3 (IntAct) [PMID 32814053]; TCHP (IntAct/BioGRID/HPRD) [PMID 16189514, 34079125]; TCOF1 (IntAct) [PMID 32814053]; TES (BioGRID) [PMID 28378594, 34079125]; TET2 (BioGRID) [PMID 29735542]; TEX2 (BioGRID) [PMID 34079125]; TEX9 (BioGRID) [PMID 34079125]; TFCP2 (BioGRID) [PMID 31501420]; TGOLN2 (BioGRID) [PMID 33961781]; THEM4 (IntAct) [PMID 32814053]; THOC2 (BioGRID) [PMID 22939629]; THOC3 (BioGRID) [PMID 22939629]; THOC5 (BioGRID) [PMID 22939629]; THOC7 (BioGRID) [PMID 22939629].
VIM interacts with TIMP3 (IntAct/BioGRID) [PMID 30021884]; TIPARP (BioGRID) [PMID 35439318]; TJP1 (IntAct/BioGRID/HPRD) [PMID 16944923]; TLE5 (IntAct/BioGRID) [PMID 32296183]; TMC6 (IntAct) [PMID 32814053]; TMPO (BioGRID) [PMID 28902428]; TNFRSF14 (IntAct/BioGRID/HPRD) [PMID 16169070]; TNFRSF1B (IntAct) [PMID 14743216]; TNIP1 (BioGRID) [PMID 34079125]; TNNT1 (IntAct/BioGRID) [PMID 21900206]; TNPO1 (IntAct) [PMID 15047060]; TNRC6A (BioGRID) [PMID 34079125]; TNRC6B (BioGRID) [PMID 34079125]; TOX4 (BioGRID) [PMID 20516061]; TP53 (BioGRID) [PMID 25144556]; TP53BP1 (IntAct) [PMID 32814053]; TP63 (BIND) [PMID 15944736]; TRADD (IntAct) [PMID 14743216]; TRIM14 (IntAct/BioGRID) [PMID 29053956, 32296183]; TRIM15 (BioGRID) [PMID 25450970]; TRIM16 (IntAct/BioGRID) [PMID 20729920]; TRIM21 (BioGRID) [PMID 32051585]; TRIM28 (IntAct/BioGRID/HPRD) [PMID 16169070]; TRIM29 (BioGRID) [PMID 26381412]; TRIM36 (BioGRID) [PMID 34079125].
VIM interacts with TRIM37 (BioGRID) [PMID 33194618]; TRIM44 (BioGRID) [PMID 34382902]; TRIM62 (BioGRID) [PMID 34079125]; TRIM67 (BioGRID) [PMID 36215168]; TRIM68 (BioGRID) [PMID 24999993]; TRIOBP (IntAct/BioGRID/HPRD) [PMID 16169070]; TSBP1 (HPRD) [PMID 16169070]; TSC1 (IntAct/BioGRID) [PMID 21653829]; TSC22D1 (IntAct/BioGRID) [PMID 21900206]; TSGA10 (BioGRID) [PMID 20797700]; TTF2 (BioGRID) [PMID 34079125]; TTK (BioGRID) [PMID 34079125]; TTR (IntAct/BioGRID/HPRD) [PMID 16169070, 21900206]; TUBA1A (IntAct) [PMID 15047060]; TUBA1C (IntAct/BioGRID/HPRD) [PMID 16944923, 27107012]; TUBB (IntAct/BioGRID/HPRD) [PMID 15047060, 16944923, 22536447]; TUBB4A (HPRD) [PMID 16944923]; TUBGCP4 (BioGRID) [PMID 16189514]; TUT7 (IntAct) [PMID 32814053]; TWF1 (BioGRID) [PMID 34079125]; TWIST1 (BioGRID) [PMID 28779345]; TXLNB (IntAct/BioGRID) [PMID 25416956, 32296183]; TXN (IntAct/BioGRID) [PMID 12099690, 34237247]; TXN2 (BioGRID) [PMID 21988832]; UACA (IntAct/BioGRID) [PMID 30021884].
VIM interacts with UBB (IntAct) [PMID 15047060]; UBE2M (BioGRID) [PMID 28581483]; UBE2N (IntAct/BioGRID) [PMID 27173435]; UBE2O (BioGRID) [PMID 36273042]; UBE2U (BioGRID) [PMID 33961781]; UBE3C (BioGRID) [PMID 30503554]; UBQLN2 (BioGRID) [PMID 30442662]; UBR1 (IntAct/BioGRID) [PMID 28514442, 33961781]; UBR4 (BioGRID) [PMID 22939629]; UBR5 (BioGRID) [PMID 32867711]; UBTF (IntAct/BioGRID) [PMID 26496610]; UFL1 (BioGRID) [PMID 32807901]; UHRF1 (BioGRID) [PMID 35831314]; ULK1 (BioGRID) [PMID 31959741]; UPP1 (BioGRID/HPRD) [PMID 11278417]; UPP2 (BioGRID/HPRD) [PMID 11278417]; URGCP (BioGRID) [PMID 22939629]; UROD (IntAct/BioGRID) [PMID 21900206]; USP11 (BioGRID) [PMID 33567341]; USP14 (BioGRID) [PMID 27448976, 31272261]; USP15 (BioGRID) [PMID 31952546]; USP7 (BioGRID) [PMID 36243803]; UTP14A (BIND/IntAct/BioGRID/HPRD) [PMID 15383276]; VAC14 (IntAct) [PMID 32814053]; VCAM1 (IntAct/BioGRID) [PMID 19738201, 22623428].
VIM interacts with VCL (BIND) [PMID 15163412]; VCP (BioGRID) [PMID 23383273, 36300783]; VDAC1 (IntAct) [PMID 15047060]; VDAC2 (IntAct) [PMID 15047060]; VDAC3 (IntAct) [PMID 15047060]; VIRMA (BioGRID) [PMID 29507755]; VPS11 (IntAct) [PMID 32814053]; VPS33A (BioGRID) [PMID 22939629]; VRK3 (BioGRID) [PMID 28927264]; WASHC2C (BioGRID) [PMID 34079125]; WBP11 (HPRD) [PMID 11375989]; WBP2 (BioGRID) [PMID 29497031]; WDR59 (BioGRID) [PMID 34133714]; WDR76 (BioGRID) [PMID 27248496, 31353912]; WEE1 (IntAct/BioGRID) [PMID 30021884]; WHRN (IntAct/BioGRID) [PMID 27173435]; WTAP (IntAct/BioGRID) [PMID 29507755]; XBP1 (IntAct) [PMID 19941857]; XIAP (BioGRID) [PMID 30778852]; XKR5 (IntAct/BioGRID) [PMID 30021884]; XKR6 (IntAct/BioGRID) [PMID 30021884]; XPNPEP3 (IntAct/BioGRID) [PMID 26496610, 27173435, 33961781]; XPO1 (BioGRID) [PMID 26673895]; XRCC4 (IntAct/BioGRID/HPRD) [PMID 16169070]; YAE1 (IntAct/BioGRID/HPRD) [PMID 16169070, 21900206].
VIM interacts with YAP1 (BioGRID) [PMID 31501420]; YBX1 (IntAct) [PMID 15047060]; YEATS4 (BioGRID) [PMID 22939629]; YIPF2 (BioGRID) [PMID 33961781]; YWHAB (IntAct/BioGRID) [PMID 21112954, 36931259]; YWHAE (IntAct/BioGRID/HPRD) [PMID 10887173, 36931259]; YWHAG (IntAct/BioGRID) [PMID 15324660, 36931259]; YWHAH (IntAct/BioGRID) [PMID 36931259]; YWHAQ (IntAct/BioGRID) [PMID 15161933, 20618440, 36931259]; YWHAZ (IntAct/BioGRID/HPRD) [PMID 10887173, 15161933, 20618440, 36931259]; ZBTB18 (IntAct) [PMID 35800763]; ZBTB2 (BioGRID) [PMID 33301849]; ZBTB7A (BioGRID) [PMID 26446488]; ZC3H18 (IntAct/BioGRID) [PMID 29298432]; ZFP36 (IntAct) [PMID 32814053]; ZFYVE21 (BioGRID) [PMID 20890123]; ZHX1 (BIND/IntAct/BioGRID) [PMID 15383276]; ZNF148 (IntAct/BioGRID) [PMID 30021884]; ZNF20 (IntAct) [PMID 32814053]; ZNF217 (BioGRID) [PMID 27684187]; ZNF384 (HPRD) [PMID 16510139]; ZNF572 (IntAct/BioGRID) [PMID 32296183]; ZNF667 (IntAct/BioGRID) [PMID 30021884]; ZNF888 (IntAct/BioGRID) [PMID 30021884]; ZUP1 (BioGRID) [PMID 29563501].
VIM interacts with ZYG11B (IntAct/BioGRID) [PMID 27173435]; ZYX (BioGRID) [PMID 22939629].
VIM is in a complex with KPNA2 (CORUM) [PMID 25728791]; MAPK3 (CORUM) [PMID 25728791].